Organism: Macaca mulatta
Source: Gene Ontology annotations
Aspect: cellular component
Evidence codes: IBA biological aspect of ancestor; IEA electronic annotation

Genes annotated directly (3):
- PSMD5 (proteasome 26S subunit, non-ATPase 5): colocalizes with, IEA
- PSMD9 (proteasome 26S subunit, non-ATPase 9): colocalizes with, IBA; IEA
- PSMD10 (proteasome 26S subunit, non-ATPase 10): colocalizes with, IEA

Genes annotated directly: part of, IBA (11):
PSMC2, PSMC4, PSMC1, PSMD4, PSMC3, F7HHF9, PSMD2, PSMD1, PSMC5, F7ALC4, PSMC6

GO term: proteasome regulatory particle, base subcomplex
The subcomplex of the proteasome regulatory particle that directly associates with the proteasome core complex.
Identifier: GO:0008540
Parent terms: is a protein-containing complex; part of proteasome regulatory particle
